Organism: Arabidopsis thaliana
Source: Gene Ontology annotations
Aspect: molecular function
Evidence codes: IBA biological aspect of ancestor

Genes annotated directly (1):
- AT5G40530 (S-adenosyl-L-methionine-dependent methyltransferases superfamily protein): enables, IBA

GO term: rRNA (adenine-N1-)-methyltransferase activity
Catalysis of the reaction: S-adenosyl-L-methionine + adenine(645) in 25S rRNA = S-adenosyl-L-homocysteine + N(1)-methyladenine(645) in 25S rRNA.
Identifier: GO:0106142
Parent terms: is a rRNA (adenine) methyltransferase activity
